# muscle tissue disease

Organism: Homo sapiens
Source: Harmonizome dataset DISEASES Experimental Gene-Disease Association Evidence Scores
Set type: disease
Association: gene-disease associations by integrating evidence from experimental studies
Measurement: genetic association by data aggregation from genome-wide association and other genetic association studies

Genes (22):
PHACTR1, CELSR2, MRPS6, RYR2, MIA3, SMARCA4, CXCL12, WDR12, C12orf42, MTARC1, RCSD1, SLC22A3, CLEC14A, COL4A2, PPP4R2, TENM1, BAG3, LZTS1, LTA, SETBP1, ADAMTS7, ZBTB17
